Organism: Rattus norvegicus
Source: Gene Ontology annotations
Aspect: molecular function
Evidence codes: IBA biological aspect of ancestor; IEA electronic annotation; IPI physical interaction; ISO sequence orthology

Genes annotated directly (6):
- Bsn (bassoon (presynaptic cytomatrix protein)): enables, IPI with Dynll2, Dynll1 PMID:19380881; IPI with Dynll1 PMID:19380881; IPI with Dynll2 PMID:19380881
- Dync1i1: enables, IBA; ISO
- Dync2i1: enables, IEA; ISO
- Dync2i2: enables, IBA; IEA; ISO
- Glul (glutamate-ammonia ligase): enables, IPI with Dynll1 PMID:14760703
- Hook3 (hook microtubule-tethering protein 3): enables, IEA; ISO

Genes annotated directly: enables, IBA (5):
Dnai1 Dnai2 Dnai3 Dnai4 Dync1i2

GO term: dynein light chain binding
Binding to a light chain of the dynein complex.
Identifier: GO:0045503
Parent terms: is a protein binding
